Organism: Xenopus laevis
Source: Gene Ontology annotations
Aspect: cellular component
Evidence codes: IEA electronic annotation

Genes annotated directly (1):
- suclg1.L: part of, IEA

Further genes annotated to more specific terms (2):
suclg1.S suclg2.L

GO term: succinate-CoA ligase complex
A heterodimeric enzyme complex, usually composed of an alpha and beta chain. Functions in the TCA cycle, hydrolyzing succinyl-CoA into succinate and CoA, thereby forming ATP or GTP.
Identifier: GO:0042709
Parent terms: is a tricarboxylic acid cycle heteromeric enzyme complex
Child terms with annotated genes: succinate-CoA ligase complex (GDP-forming) (2)
